# PI Metabolism

Organism: Homo sapiens
Source: Harmonizome dataset Reactome Pathways 2024
Set type: pathway
Association: protein-pathway associations from curated pathways
Measurement: association by literature curation

Genes (84):
ARF1, ARF3, BMX, ENPP6, FIG4, GDE1, GDPD1, GDPD3, GDPD5, INPP4A, INPP4B, INPP5D, INPP5E, INPP5F, INPP5J, INPP5K, INPPL1, MTM1, MTMR1, MTMR10, MTMR12, MTMR14, MTMR2, MTMR3, MTMR4,
MTMR6, MTMR7, MTMR8, MTMR9, OCRL, PI4K2A, PI4K2B, PI4KA, PI4KB, PIK3C2A, PIK3C2B, PIK3C2G, PIK3C3, PIK3CA, PIK3CB, PIK3CD, PIK3CG, PIK3R1, PIK3R2, PIK3R3, PIK3R4, PIK3R5, PIK3R6, PIKFYVE, PIP4K2A,
PIP4K2B, PIP4K2C, PIP4P1, PIP5K1A, PIP5K1B, PIP5K1C, PITPNB, PLEKHA1, PLEKHA2, PLEKHA3, PLEKHA4, PLEKHA5, PLEKHA6, PLEKHA8, PNPLA6, PNPLA7, PTEN, PTPN13, RAB14, RAB4A, RAB5A, RUFY1, SACM1L, SBF1, SBF2,
SYNJ1, SYNJ2, TIPE1, TIPE2, TIPE3, TNFAIP8, TPTE, TPTE2, VAC14

Link: https://reactome.org/PathwayBrowser/#/R-HSA-1483255
